Relations of Homo sapiens RDH8 in curated interaction databases, through Pathway Commons

RDH8 interacts with CAMK2B (BioGRID) [PMID 33961781]; CCT2 (BioGRID) [PMID 33961781]; CCT3 (BioGRID) [PMID 33961781]; NBEA (BioGRID) [PMID 33961781]; PDGFA (BioGRID) [PMID 33961781]; PPP2CA (BioGRID) [PMID 33961781]; PPP2R5D (BioGRID) [PMID 33961781]; PRAME (BioGRID) [PMID 33961781].